Organism: Homo sapiens
Source: Gene Ontology annotations
Aspect: molecular function
Evidence codes: IBA biological aspect of ancestor; IDA direct assay; IEA electronic annotation; IPI physical interaction

Genes annotated directly (2):
- POLRMT (RNA polymerase mitochondrial): enables, IBA
- TFAM (transcription factor A, mitochondrial): enables, IDA PMID:19304746; IDA PMID:2628167; IEA

Shown not to apply (1):
- LONP1 (lon peptidase 1, mitochondrial): enables, IDA PMID:9485316

Complexes and other annotated entities (1):
- Mitochondrial transcription initiation complex: enables, IPI PMID:29149603

GO term: mitochondrial promoter sequence-specific DNA binding
Binding to a DNA region that controls the transcription of the mitochondrial DNA.
Identifier: GO:0001018
Parent terms: is a transcription cis-regulatory region binding
